negative regulation of reactive oxygen species metabolic process
Arabidopsis thaliana, Gene Ontology annotations

Any process that stops, prevents or reduces the frequency, rate or extent of reactive oxygen species metabolic process.

Identifier: GO:2000378
Synonyms: negative regulation of reactive oxygen species metabolism; negative regulation of ROS metabolic process
Parent terms: is a negative regulation of metabolic process; is a regulation of reactive oxygen species metabolic process
Regulates: negatively regulates reactive oxygen species metabolic process
Child terms with annotated genes: negative regulation of hydrogen peroxide metabolic process (1); negative regulation of reactive oxygen species biosynthetic process (4)
Aspect: biological process
Evidence codes: IDA direct assay; IMP mutant phenotype

Genes annotated directly (2):
- AT5G44585 (uncharacterized protein): involved in, IDA PMID:35639812; IMP PMID:35639812
- TXR1 (Protein Transporter, Pam16): involved in, IMP PMID:24153405

Further genes annotated to more specific terms (4):
AT3G02860 AT1G54410 AT4G02820 LLG2
